Organism: Mus musculus
Source: MSigDB 2026.2.Mm, Mammalian Phenotype Ontology

Members (18):
- Afdn (afadin, adherens junction formation factor)
- Arfrp1 (ARF related protein 1)
- Ctdnep1 (CTD nuclear envelope phosphatase 1)
- Dad1 (defender against cell death 1)
- Exosc1 (exosome component 1)
- Gata4 (GATA binding protein 4)
- Gm42742
- Kat2a (K(lysine) acetyltransferase 2A)
- Pelo (pelota mRNA surveillance and ribosome rescue factor)
- Rab10 (RAB10, member RAS oncogene family)
- Rangap1 (RAN GTPase activating protein 1)
- Suz12 (SUZ12 polycomb repressive complex 2 subunit)
- Tfap2c (transcription factor AP-2, gamma)
- Tln1 (talin 1)
- Trim28 (tripartite motif-containing 28)
- Trim59 (tripartite motif-containing 59)
- Tsix (X (inactive)-specific transcript, opposite strand)
- Washc1 (WASH complex subunit 1)

Set: MP_ABNORMAL_EXTRAEMBRYONIC_COELOM_MORPHOLOGY
any structural anomaly of the fluid-filled spaces formed within the mass of extraembryonic mesoderm that later fuse to become a large extraembryonic cavity
Exact source: MP:0011200
